# proteasome complex

Organism: Homo sapiens
Source: Gene Ontology annotations
Aspect: cellular component
Evidence codes: IBA biological aspect of ancestor; IDA direct assay; IEA electronic annotation; IPI physical interaction; ISS sequence or structural similarity; NAS non-traceable author statement; TAS traceable author statement

A large multisubunit complex which catalyzes protein degradation, found in eukaryotes, archaea and some bacteria. In eukaryotes, this complex consists of the barrel shaped proteasome core complex and one or two associated proteins or complexes that act in regulating entry into or exit from the core.

Genes annotated directly (51):
- PSMD3 (proteasome 26S subunit, non-ATPase 3): part of, IDA PMID:17323924; NAS PMID:29636472; NAS PMID:33729481; NAS PMID:37228199; 2 more
- PSMB4 (proteasome 20S subunit beta 4): part of, IDA PMID:17323924; IDA PMID:26524591; NAS PMID:29636472; NAS PMID:30104634; 8 more
- PSMB8 (proteasome 20S subunit beta 8): part of, IDA PMID:26524591; IPI PMID:31283222; TAS PMID:8666937; IEA
- VCP (valosin containing protein): part of, IDA PMID:9452483
- PSMD14 (proteasome 26S subunit, non-ATPase 14): part of, IDA PMID:17323924; TAS PMID:19214193; NAS PMID:29636472; NAS PMID:33729481; 3 more
- PSMD4 (proteasome 26S subunit ubiquitin receptor, non-ATPase 4): part of, IDA PMID:17323924; NAS PMID:29636472; NAS PMID:33729481; NAS PMID:37228199; 1 more
- ADRM1 (ADRM1 26S proteasome ubiquitin receptor): part of, IDA PMID:16990800; IDA PMID:17323924; NAS PMID:29636472; NAS PMID:33729481; 1 more
- PSME2 (proteasome activator subunit 2): part of, IPI PMID:35858375; NAS PMID:37228199; TAS PMID:8811196; IEA
- PSMB9 (proteasome 20S subunit beta 9): part of, NAS PMID:30104634; IPI PMID:31283222; TAS PMID:8666937; IEA
- PSMB6 (proteasome 20S subunit beta 6): part of, IDA PMID:17323924; NAS PMID:29636472; NAS PMID:32134919; NAS PMID:33729481; 5 more
- SEM1 (SEM1 26S proteasome subunit): part of, IDA PMID:15117943; IDA PMID:17323924; NAS PMID:29636472; NAS PMID:33729481; 2 more
- PSMA6 (proteasome 20S subunit alpha 6): part of, IDA PMID:17323924; NAS PMID:29636472; NAS PMID:30104634; IPI PMID:31283222; 6 more
- PSMD12 (proteasome 26S subunit, non-ATPase 12): part of, IDA PMID:17323924; NAS PMID:29636472; NAS PMID:33729481; NAS PMID:37228199
- PSMC2 (proteasome 26S subunit, ATPase 2): part of, IDA PMID:17323924; NAS PMID:29636472; NAS PMID:33729481; NAS PMID:37228199; 3 more
- PSMB10 (proteasome 20S subunit beta 10): part of, NAS PMID:30104634; IPI PMID:31283222; TAS PMID:9551082; IEA
- ZFAND2A (zinc finger AN1-type containing 2A): part of, IEA
- PSMB11 (proteasome subunit beta 11): part of, NAS PMID:30104634
- ZFAND2B (zinc finger AN1-type containing 2B): colocalizes with, IDA PMID:26876100; IEA
- PSMB5 (proteasome 20S subunit beta 5): part of, IDA PMID:17323924; NAS PMID:29636472; NAS PMID:32134919; NAS PMID:33729481; 5 more
- PSME4 (proteasome activator subunit 4): part of, NAS PMID:32134919
- PSMB7 (proteasome 20S subunit beta 7): part of, IDA PMID:17323924; NAS PMID:29636472; NAS PMID:32134919; NAS PMID:33729481; 6 more
- PSMD1 (proteasome 26S subunit, non-ATPase 1): part of, IDA PMID:17323924; NAS PMID:29636472; NAS PMID:33729481; NAS PMID:37228199; 2 more
- PSMD10 (proteasome 26S subunit, non-ATPase 10): part of, IDA PMID:17323924; TAS PMID:8811196
- PSMD6 (proteasome 26S subunit, non-ATPase 6): part of, IDA PMID:17323924; NAS PMID:29636472; NAS PMID:33729481; NAS PMID:37228199
- PSMA5 (proteasome 20S subunit alpha 5): part of, IDA PMID:17323924; NAS PMID:29636472; NAS PMID:30104634; IPI PMID:31283222; 7 more
- PSMC6 (proteasome 26S subunit, ATPase 6): part of, IDA PMID:17323924; NAS PMID:29636472; NAS PMID:33729481; NAS PMID:37228199; 2 more
- PSMB1 (proteasome 20S subunit beta 1): part of, IDA PMID:17323924; NAS PMID:29636472; NAS PMID:30104634; IPI PMID:31283222; 7 more
- HSPB1 (heat shock protein family B (small) member 1): part of, ISS
- PSMA7 (proteasome 20S subunit alpha 7): part of, IDA PMID:17323924; NAS PMID:29636472; NAS PMID:30104634; IPI PMID:31283222; 7 more
- UBR1 (ubiquitin protein ligase E3 component n-recognin 1): part of, IEA
- PAAF1 (proteasomal ATPase associated factor 1): part of, IDA PMID:17323924; IBA
- PSME1 (proteasome activator subunit 1): part of, IPI PMID:35858375; NAS PMID:37228199; TAS PMID:8811196; IEA
- PSME3 (proteasome activator subunit 3): part of, IPI PMID:35714770; NAS PMID:37228199; TAS PMID:8811196; IEA
- PSMA3 (proteasome 20S subunit alpha 3): part of, IDA PMID:17323924; IDA PMID:26524591; NAS PMID:29636472; NAS PMID:30104634; 8 more
- PSMC3 (proteasome 26S subunit, ATPase 3): part of, IDA PMID:17323924; NAS PMID:29636472; NAS PMID:33729481; NAS PMID:37228199; 3 more
- PSMA2 (proteasome 20S subunit alpha 2): part of, IDA PMID:17323924; NAS PMID:29636472; NAS PMID:30104634; IPI PMID:31283222; 7 more
- PSMC1 (proteasome 26S subunit, ATPase 1): part of, IDA PMID:17323924; NAS PMID:29636472; NAS PMID:33729481; NAS PMID:37228199; 2 more
- PRICKLE1 (prickle planar cell polarity protein 1): part of, IEA
- PSMA1 (proteasome 20S subunit alpha 1): part of, IDA PMID:17323924; NAS PMID:29636472; NAS PMID:30104634; IPI PMID:31283222; 8 more
- PSMB2 (proteasome 20S subunit beta 2): part of, IDA PMID:17323924; NAS PMID:29636472; NAS PMID:30104634; IPI PMID:31283222; 7 more
- DNAJB2 (DnaJ heat shock protein family (Hsp40) member B2): located in, IDA PMID:15936278
- PSMC5 (proteasome 26S subunit, ATPase 5): part of, IDA PMID:17323924; NAS PMID:29636472; NAS PMID:33729481; NAS PMID:37228199; 2 more
- PSMA4 (proteasome 20S subunit alpha 4): part of, IDA PMID:17323924; NAS PMID:29636472; NAS PMID:30104634; IPI PMID:31283222; 7 more
- PSMD5 (proteasome 26S subunit, non-ATPase 5): part of, TAS PMID:8811196
- PSMD13 (proteasome 26S subunit, non-ATPase 13): part of, IDA PMID:17323924; NAS PMID:29636472; NAS PMID:33729481; NAS PMID:37228199; 2 more
- PSMD11 (proteasome 26S subunit, non-ATPase 11): part of, IDA PMID:17323924; NAS PMID:29636472; NAS PMID:33729481; NAS PMID:37228199; 1 more
- PSMD8 (proteasome 26S subunit, non-ATPase 8): part of, IDA PMID:17323924; NAS PMID:29636472; NAS PMID:33729481; NAS PMID:37228199; 1 more
- PSMD7 (proteasome 26S subunit, non-ATPase 7): part of, IDA PMID:17323924; NAS PMID:29636472; NAS PMID:33729481; NAS PMID:37228199
- PSMC4 (proteasome 26S subunit, ATPase 4): part of, IDA PMID:17323924; NAS PMID:29636472; NAS PMID:33729481; NAS PMID:37228199; 2 more
- PSMB3 (proteasome 20S subunit beta 3): part of, IDA PMID:17323924; NAS PMID:29636472; NAS PMID:30104634; IPI PMID:31283222; 7 more
- PSMD2 (proteasome 26S subunit ubiquitin receptor, non-ATPase 2): part of, IDA PMID:17323924; NAS PMID:29636472; NAS PMID:33729481; NAS PMID:37228199; 2 more

Further genes annotated to more specific terms (5):
IDE PSMA8 PSMD9 PSMF1 UBQLN4

Identifier: GO:0000502
Synonyms: proteasome
Parent terms: is a intracellular protein-containing complex; is a endopeptidase complex
Child terms with annotated genes: proteasome core complex (20); proteasome accessory complex (25); nuclear proteasome complex (2); cytosolic proteasome complex (5); spermatoproteasome complex (18)
